Organism: Candida albicans SC5314
Source: Gene Ontology annotations
Aspect: molecular function
Further genes annotated only to more specific terms: 672
Evidence codes: IBA biological aspect of ancestor; IEA electronic annotation

Genes annotated directly: enables, IEA (44):
CAALFM_C401830CA, C5_04300C_A, CAALFM_C701190WA, CAALFM_C505210WA, CAALFM_C104150CA, HMI1, CAALFM_C406860CA, MPH1, CAALFM_C301280WA, CAALFM_C401840CA, CAALFM_C209810CA, CAALFM_C210630WA, CAALFM_C107470CA, CAALFM_C502220CA, CAALFM_C401730CA, CAALFM_C203780CA, CDC48, MRE11, CAALFM_C105930CA, GDA100, CAALFM_C114310WA, CAALFM_CR02970CA, CAALFM_C104800CA, CAALFM_C703500WA, CAALFM_C107480CA,
PPH3, C5_02400W_A, CAALFM_C305010CA, CAALFM_C406230CA, CAALFM_C201240CA, CAALFM_C400530CA, DAL1, URA4, SAL6, CAALFM_C102780WA, CAALFM_C403050CA, HYU1, YSA1, CAALFM_C503930CA, CAALFM_C201510CA, FGR10, CAALFM_C401800WA, CAALFM_C500280CA, CAALFM_C407200CA

Genes annotated directly: enables, IBA (9):
CAALFM_C200060CA, CAALFM_C301950CA, CAALFM_C307760CA, CAALFM_CR02570CA, CAALFM_C400080CA, CAALFM_C301940CA, CAALFM_C504350CA, CAALFM_C100420WA, CAALFM_C307700WA

GO term: hydrolase activity
Catalysis of the hydrolysis of various bonds, e.g. C-O, C-N, C-C, phosphoric anhydride bonds, etc.
Identifier: GO:0016787
Parent terms: is a catalytic activity
Child terms with annotated genes: peptidase activity (116); hydrolase activity, acting on ester bonds (263); hydrolase activity, acting on glycosyl bonds (58); hydrolase activity, acting on ether bonds (1); hydrolase activity, acting on carbon-nitrogen (but not peptide) bonds (49); hydrolase activity, acting on acid anhydrides (229); hydrolase activity, acting on carbon-carbon bonds (2); serine hydrolase activity (22); protein-phosphatidylethanolamide deconjugating activity (1); hydrolase activity, acting on carbon-sulfur bonds (1); palmitoyl hydrolase activity (3)
